Phenotype: extended life span
Species: Rattus norvegicus
Database: Rat Genome Database, Mammalian Phenotype annotations
Description: persistence of life for a longer period than is normal for an organism
Identifier: MP:0001661
Synonyms: extended lifespan
Parent terms: is a abnormal survival

Genes whose perturbation gives this phenotype (2):
- Adamts16 (ADAM metallopeptidase with thrombospondin type 1 motif, 16): PMID:23185005
- Apc (APC regulator of WNT signaling pathway): PMID:17360473
